GO term: toxic metabolite repair
Species: Sus scrofa
Database: Gene Ontology annotations
Description: A cellular process that, through single- or multi-step enzymatic reactions, repairs toxic endogenous compounds, formed as by-products of primary metabolism, by converting them into useful metabolites.
Identifier: GO:0110052
Parent terms: is a metabolite repair; is a cellular detoxification
Aspect: biological process
Evidence codes: IEA electronic annotation

Genes annotated directly: involved in, IEA (4):
ADK, SUCLA2, CLYBL, MAPDA
